Organism: Homo sapiens
Source: Orphanet rare diseases and associated genes

Associated genes (1):
- BEST1 (bestrophin 1): disease-causing germline mutation(s), PMID:18611979 PMID:21072067

Disease: Autosomal dominant vitreoretinochoroidopathy
A rare, genetic, vitreous-retinal disease characterized by ocular developmental anomalies such as microcornea, a shallow anterior chamber, glaucoma and cataract. Abnormal chorioretinal pigmentation is present, usually lying between the vortex veins and the ora serrata for 360 degrees.
Identifier: ORPHA:3086
Parent terms: is a Syndromic microspherophakia; is a Rare isolated progressive vitreoretinopathy
